Organism: Homo sapiens
Source: Enrichr library Rare Diseases AutoRIF Gene Lists
Set type: genes associated with a disease
Resource: https://amp.pharm.mssm.edu/geneshot/

Genes (106):
- PTH (parathyroid hormone)
- MIP (major intrinsic protein of lens fiber)
- VIP (vasoactive intestinal peptide)
- MTOR (mechanistic target of rapamycin kinase)
- MAL (mal, T cell differentiation protein (MAL blood group))
- CA2 (carbonic anhydrase 2)
- VHL (von Hippel-Lindau tumor suppressor)
- PAX8 (paired box 8)
- SHBG (sex hormone binding globulin)
- VDR (vitamin D receptor)
- CEACAM5 (CEA cell adhesion molecule 5)
- CYP27B1 (cytochrome P450 family 27 subfamily B member 1)
- MKI67 (marker of proliferation Ki-67)
- MEN1 (menin 1)
- ERBB2 (erb-b2 receptor tyrosine kinase 2)
- CDK4 (cyclin dependent kinase 4)
- GLA (galactosidase alpha)
- POR (cytochrome p450 oxidoreductase)
- TG (thyroglobulin)
- NODAL (nodal growth differentiation factor)
- CCK (cholecystokinin)
- STRAP (serine/threonine kinase receptor associated protein)
- EGFR (epidermal growth factor receptor)
- HP (haptoglobin)
- KY (kyphoscoliosis peptidase)
- MARCO (macrophage receptor with collagenous structure)
- KIT (KIT proto-oncogene, receptor tyrosine kinase)
- FGF2 (fibroblast growth factor 2)
- GLI2 (GLI family zinc finger 2)
- GHRH (growth hormone releasing hormone)
- TNFSF11 (TNF superfamily member 11)
- DKK1 (dickkopf Wnt signaling pathway inhibitor 1)
- PTH1R (parathyroid hormone 1 receptor)
- ETS1 (ETS proto-oncogene 1, transcription factor)
- HLA-A (major histocompatibility complex, class I, A)
- CD34 (CD34 molecule)
- FOS (Fos proto-oncogene, AP-1 transcription factor subunit)
- BAX (BCL2 associated X, apoptosis regulator)
- CASR (calcium sensing receptor)
- CXCR4 (C-X-C motif chemokine receptor 4)
- NF1 (neurofibromin 1)
- CAD (carbamoyl-phosphate synthetase 2, aspartate transcarbamylase, and dihydroorotase)
- OAT (ornithine aminotransferase)
- CDK6 (cyclin dependent kinase 6)
- BCL2 (BCL2 apoptosis regulator)
- VEGFA (vascular endothelial growth factor A)
- POMC (proopiomelanocortin)
- CDKN2C (cyclin dependent kinase inhibitor 2C)
- GATA3 (GATA binding protein 3)
- CDC73 (cell division cycle 73)
- CDKN1A (cyclin dependent kinase inhibitor 1A)
- IHH (Indian hedgehog signaling molecule)
- FAS (Fas cell surface death receptor)
- VIT (vitrin)
- PTER (phosphotriesterase related)
- GAN (gigaxonin)
- REN (renin)
- FGF23 (fibroblast growth factor 23)
- TGFB1 (transforming growth factor beta 1)
- PTHLH (parathyroid hormone like hormone)
- CCND1 (cyclin D1)
- GCM2 (GCM transcription factor 2)
- CYP19A1 (cytochrome P450 family 19 subfamily A member 1)
- APC (APC regulator of Wnt signaling pathway)
- MYC (MYC proto-oncogene, bHLH transcription factor)
- JUND (JunD proto-oncogene, AP-1 transcription factor subunit)
- ITCH (itchy E3 ubiquitin protein ligase)
- LGALS3 (galectin 3)
- TP53 (tumor protein p53)
- TNFRSF11A (TNF receptor superfamily member 11a)
- CTNNB1 (catenin beta 1)
- SACS (sacsin molecular chaperone)
- SRI (sorcin)
- RET (ret proto-oncogene)
- F9 (coagulation factor IX)
- TNFRSF11B (TNF receptor superfamily member 11b)
- AFP (alpha fetoprotein)
- RUNX2 (RUNX family transcription factor 2)
- CASP3 (caspase 3)
- CGA (glycoprotein hormones, alpha polypeptide)
- RHO (rhodopsin)
- SRC (SRC proto-oncogene, non-receptor tyrosine kinase)
- MSC (musculin)
- IL11 (interleukin 11)
- COIL (coilin)
- BRAF (B-Raf proto-oncogene, serine/threonine kinase)
- AGA (aspartylglucosaminidase)
- BCR (BCR activator of RhoGEF and GTPase)
- PCNA (proliferating cell nuclear antigen)
- EGF (epidermal growth factor)
- MAK (male germ cell associated kinase)
- CDKN1B (cyclin dependent kinase inhibitor 1B)
- TF (transferrin)
- CHGA (chromogranin A)
- PYGM (glycogen phosphorylase, muscle associated)
- TYR (tyrosinase)
- CYP24A1 (cytochrome P450 family 24 subfamily A member 1)
- PRL (prolactin)
- TNF (tumor necrosis factor)
- EZH2 (enhancer of zeste 2 polycomb repressive complex 2 subunit)
- CDKN2A (cyclin dependent kinase inhibitor 2A)
- POLE (DNA polymerase epsilon, catalytic subunit)
- PTS (6-pyruvoyltetrahydropterin synthase)
- SMAD3 (SMAD family member 3)
- BAD (BCL2 associated agonist of cell death)
- PGP (phosphoglycolate phosphatase)

Set: Parathyroid carcinoma
